multiple mitochondrial dysfunctions syndrome 2
Homo sapiens, GenCC gene-disease validity submissions

Identifier: MONDO:0013675

Genes (1):
- BOLA3 (bolA family member 3): strong (autosomal recessive, Genomics England PanelApp); strong (autosomal recessive, Labcorp Genetics (formerly Invitae)) PMID:21944046 PMID:22562699; supportive (autosomal recessive, Orphanet) PMID:24334290 PMID:24777537; strong (autosomal recessive, G2P) PMID:11156534; 1 more
